GO term: phosphatase activator activity
Species: Homo sapiens
Database: Gene Ontology annotations
Description: Binds to and increases the activity of a phosphatase.
Identifier: GO:0019211
Parent terms: is a enzyme activator activity; is a phosphatase regulator activity
Child terms with annotated genes: protein phosphatase activator activity (24)
Aspect: molecular function
Evidence codes: EXP inferred from experiment; IDA direct assay; IEA electronic annotation; TAS traceable author statement

Genes annotated directly (8):
- BMP2 (bone morphogenetic protein 2): enables, IDA PMID:9213002
- FRS2 (fibroblast growth factor receptor substrate 2): enables, TAS PMID:9660748
- GTF2F1 (general transcription factor IIF subunit 1): enables, IDA PMID:12721286
- ITGA1 (integrin subunit alpha 1): enables, IDA (has input PTPN2) PMID:15592458
- MTMR12 (myotubularin related protein 12): enables, TAS
- MTMR9 (myotubularin related protein 9): enables, EXP PMID:19038970; EXP PMID:22647598
- PLEK (pleckstrin): enables, IDA (has input INPP5A; part of inositol phosphate metabolic process) PMID:8999861
- PTPA (protein phosphatase 2 phosphatase activator): enables, IEA

Further genes annotated to more specific terms (23):
CD33, GNA12, PPP4R3B, SLC39A10, PPP2R5B, VCAN, CALM3, PPP2R5D, CALM2, PHACTR4, AMBRA1, CALM1, PPP2R5A, PPP2R5E, VRK3, TIPRL, PPP1R15A, HSP90AB1, PPP2R5C, PPP4R3C, PPP4R3A, B3GAT3, IGFBP3
